Organism: Candida albicans SC5314
Source: Gene Ontology annotations
Aspect: biological process
Evidence codes: IBA biological aspect of ancestor; IEA electronic annotation

Genes annotated directly (3):
- RPP1 (RNA-binding RNA processing protein): acts upstream of or within, IEA
- CAALFM_CR03200CA (ribonuclease P/MRP protein subunit): acts upstream of or within, IEA
- CAALFM_C302840WA (RNA-binding protein): acts upstream of or within, IEA

Genes annotated directly: involved in, IBA (6):
- RPS21B (40S ribosomal protein eS21)
- RCL1 (rRNA-processing endoribonuclease)
- RRS1 (Rrs1p)
- CAALFM_C502070CA (RNA-binding ATPase activator)
- CAALFM_C104040CA (RNA-binding RNA processing protein)
- CAALFM_C302350WA (uncharacterized protein)

GO term: endonucleolytic cleavage in ITS1 to separate SSU-rRNA from 5.8S rRNA and LSU-rRNA from tricistronic rRNA transcript (SSU-rRNA, 5.8S rRNA, LSU-rRNA)
Endonucleolytic cleavage between the SSU-rRNA and the 5.8S rRNA of an rRNA molecule originally produced as a tricistronic rRNA transcript that contained the Small SubUnit (SSU) rRNA, the 5.8S rRNA, and the Large SubUnit (LSU) rRNA, in that order, from 5' to 3' along the primary transcript.
Identifier: GO:0000447
Parent terms: is a endonucleolytic cleavage of tricistronic rRNA transcript (SSU-rRNA, 5.8S rRNA, LSU-rRNA); part of maturation of SSU-rRNA from tricistronic rRNA transcript (SSU-rRNA, 5.8S rRNA, LSU-rRNA); part of maturation of 5.8S rRNA from tricistronic rRNA transcript (SSU-rRNA, 5.8S rRNA, LSU-rRNA)
